# Mild fetal ventriculomegaly

Organism: Homo sapiens
Source: Human Phenotype Ontology gene annotations

A kind of ventriculomegaly occurring in the fetal period and usually diagnosed by prenatal ultrasound. Cerebral ventriculomegaly is defined by atrial measurements 10 mm or more. Mild ventriculomegaly (MVM) is defined as measurements between 10 and 15 mm. Measurements are obtained from an axial plane at the level of the thalamic nuclei just below the standard image to measure the BPD (PMID:16100637).

Genes with this phenotype in their diseases (8):
- DPYSL5 (dihydropyrimidinase like 5): Ritscher-Schinzel syndrome 4 (OMIM:619435, 1/8)
- MYT1L (myelin transcription factor 1 like): MYT1L-related developmental delay-intellectual disability-obesity syndrome (ORPHA:647799, very rare)
- ZIC1 (Zic family zinc finger 1): Isolated Dandy-Walker malformation (ORPHA:217, frequent)
- CDC42BPB (CDC42 binding protein kinase beta): Chilton-Okur-Chung neurodevelopmental syndrome (OMIM:619841, 2/14)
- MRPS16 (mitochondrial ribosomal protein S16): combined oxidative phosphorylation defect type 2 (OMIM:610498, 1/1)
- ASXL2 (ASXL transcriptional regulator 2): Shashi-Pena syndrome (OMIM:617190, 1/6)
- ZIC4 (Zic family zinc finger 4): Isolated Dandy-Walker malformation (ORPHA:217, frequent)
- ZRSR2 (zinc finger CCCH-type, RNA binding motif and serine/arginine rich 2): orofaciodigital syndrome 21 (OMIM:301132, 2/2)

Identifier: HP:0010952
Synonyms: Mild foetal ventriculomegaly
Parent terms: is a Ventriculomegaly; is a Fetal ultrasound soft marker; is a Abnormal fetal central nervous system morphology
